Disease: Gordon Holmes syndrome
Species: Danio rerio
Database: Alliance of Genome Resources disease annotations
Description: An inherited metabolic disorder characterized by progressive cognitive decline, dementia, hypogonadotropic hypogonadism, and variable movement disorders resulting from disordered ubiquitination that has material basis in homozygous or compound heterozygous mutation in the RNF216 gene on chromosome 7p22.1.
Identifier: DOID:0111587
Synonyms: CAHH; cerebellar ataxia and hypogonadotropic hypogonadism; cerebellar ataxia-hypogonadism syndrome; deficiency of luteinizing hormone-releasing hormone with ataxia; GDHS; LHRH deficiency and ataxia
Parent terms: is a autosomal recessive disease; is a cerebellar ataxia; is a hypogonadotropic hypogonadism; is a inherited metabolic disorder
Evidence codes: IEA electronic annotation

Associated genes (3):
- pnpla6 (patatin-like phospholipase domain containing 6): implicated via orthology, IEA based on PNPLA6 (Hsa), sws (Dme)
- rnf216 (ring finger protein 216): implicated via orthology, IEA based on RNF216 (Hsa)
- pnpla7b (patatin-like phospholipase domain containing 7b): implicated via orthology, IEA based on sws (Dme)
